regulation of barbed-end actin filament capping
Sus scrofa, Gene Ontology annotations

Any process that modulates the frequency, rate or extent of barbed-end actin filament capping.

Identifier: GO:2000812
Synonyms: regulation of barbed-end actin capping activity; regulation of barbed-end F-actin capping activity; regulation of plus-end actin filament capping activity; regulation of plus-end F-actin capping activity
Parent terms: is a regulation of actin filament polymerization; is a regulation of actin filament depolymerization
Regulates: regulates barbed-end actin filament capping
Child terms with annotated genes: negative regulation of barbed-end actin filament capping (2)
Aspect: biological process
Evidence codes: IBA biological aspect of ancestor; IEA electronic annotation

Genes annotated directly (1):
- MTPN (myotrophin): involved in, IBA; IEA

Further genes annotated to more specific terms (2):
CARMIL1, CRACD
